Gene list: Hypolipoproteinemia
Species: Homo sapiens
Database: Enrichr library Rare Diseases AutoRIF Gene Lists
Set type: genes associated with a disease
Resource: https://amp.pharm.mssm.edu/geneshot/

Genes (231):
ABCA1, ABCA12, ABCA2, ABCA3, ABCA4, ABCA7, ABCB4, ABCC8, ABCD1, ABCG1, ABCG5, ABCG8, ABR, ACAT2, ACE, ACR, ADIPOQ, ADORA1, ADRB2, AGA, AGRP, AGT, AHR, AIDA, AIP,
AMN, AMT, ANGPTL3, ANGPTL4, APOA1, APOA2, APOA5, APOB, APOBEC1, APOC2, APOC3, APOD, APOE, APOL1, APP, ARC, ART1, ATF6, BAD, BCR, BID, C2, C3, C5, C6,
CA2, CAD, CALB2, CAST, CCL2, CCR5, CD14, CD163, CD1A, CD1B, CD1C, CD1D, CD36, CD4, CD47, CD55, CD63, CD68, CD81, CDC42, CETP, CFP, CFTR, CGA, CIC,
CILP2, CLU, CRB3, CRP, CTNS, CYP27A1, CYP3A4, CYP3A5, CYP7A1, DBP, DDIT3, DTNB, ERG, ESR1, F2, F3, FABP1, FABP2, FABP4, FAS, FAU, FER, FES, FEV, FGG,
FH, FOS, FURIN, G6PD, GAL, GALE, GAN, GBA1, GCAT, GCKR, GHR, GLA, GPI, GPIHBP1, GPT, HBA1, HFE, HGS, HLA-B, HLCS, HP, HPRT1, ICAM1, IDE, IDS,
IGF1, INS, IRS2, ITGAM, KARS1, KCNN4, KEL, KIT, KY, LAPTM4A, LAT, LCAT, LCN2, LDLR, LIPC, LIPG, LMAN1, LMF1, LPA, LPL, LTA, LUM, MAF, MAG, MAL,
MARCO, MARS1, MCFD2, MLXIPL, MMUT, MOK, MPO, MTTP, NCOA1, NIPSNAP1, NIPSNAP3A, NOS3, NOTO, NPC1, NPC1L1, NPC2, NR1H3, OXR1, PANK2, PCSK9, PGC, PI3, PIP, PLA2G1B, PLIN2,
PLP1, PLTP, PMP22, PNPLA3, POLE, POLI, POLL, POMC, PON1, PPARA, PPARGC1A, PRKN, PTPN1, PTPN12, RAC1, REN, RHO, RHOA, RHOB, RHOG, RIOX2, SACS, SAR1A, SAR1B, SCAP,
SCARB1, SCD, SEC23A, SEC23B, SERPINA1, SIL1, SLC4A1, SMPD1, SP1, SP3, SPG11, SRC, SREBF1, SREBF2, SRI, SRM, STAP1, TAP1, TERT, TFPI, TG, TNF, TRPM2, TTPA, TYR,
UBC, UCP1, UCP3, VPS13A, XK, ZNF202
